Organism: Mus musculus
Source: Alliance of Genome Resources disease annotations
Evidence codes: IEA electronic annotation

Associated genes (1):
- Vps4b (vacuolar protein sorting 4B): implicated via orthology, IEA based on VPS4B (Hsa)

Disease: dentin dysplasia type IB
A dentin dysplasia characterized by teeth with crowns that have normal morphology and roots that are short, blunt, and malformed, resulting in tooth hypermobility and subsequent exfoliation of permanent dentition starting in the second decade that has material basis in heterozygous mutation in the VPS4B gene on chromosome 18q21.
Identifier: DOID:0070705
Synonyms: DENTIN DYSPLASIA, TYPE IB
Parent terms: is a autosomal dominant disease; is a dentin dysplasia
